Organism: Canis lupus familiaris
Source: Gene Ontology annotations
Aspect: biological process
Evidence codes: ISS sequence or structural similarity

Genes annotated directly (1):
- OOEP (oocyte expressed protein): involved in, ISS

Further genes annotated to more specific terms (205):
CEP135, EP300, RHBDF1, HNF4A, VAMP4, PIK3R2, OAZ1, RFX6, PRKD1, DRD4, PKDCC, SYT7, MLXIPL, RHBDF2, F2R, PDE1C, DPH3, ADCY8, G6PC2, TERF1, GAPVD1, MAVS, IRS1, PTPN22, GPER1,
DERL3, TMEM181, PCNT, GDI1, CLN3, ISL1, TMED10, UBAC2, OPRM1, TLR4, FFAR1, ANKRD1, FRAT1, NOS2, MLLT6, SPIDR, P3H1, SP100, DNAJA1, PTPN1, FERMT1, BLK, RAB11FIP3, APBB3, SYTL4,
TNF, SSTR5, C2CD5, TCAF1, BAG3, UHMK1, B3GAT3, EXPH5, GIP, GCG, SIRT6, PPID, SIRT4, CEP295, PCM1, ADRA2A, SERGEF, RBM22, ATP13A2, SRI, EDEM1, KIF20B, IPO5, KLF7, GHRL,
SNX12, ZPR1, ALOX5, TCF7L2, MCU, IL1B, DOC2B, RSAD2, TGFB3, TPR, EFCAB7, ICE1, SLC2A2, TREM2, ERBB2, INS, OS9, POFUT4, CEP131, PRNP, CLOCK, KCNB1, SVIP, PRKCD, STOM,
LRRC8A, PLK3, DISP1, F2RL1, ZFAND1, ITGB1BP1, SRRM3, IL6, CHGA, NDEL1, TFAP2B, HCLS1, POFUT3, PGRMC1, ANP32B, RAB29, OAZ2, LEP, MTNR1B, CD2AP, WRAP53, CAPN10, CCL5, PIM3, KCNJ11,
TGFB1, PTPN23, GAS6, FAM3D, NR1D1, C2CD2L, ABCC8, ZBED6, STXBP4, SH3TC2, C1QTNF3, AKAP5, EDEM2, XPO4, OAZ3, APOE, DRD2, YOD1, ARHGAP44, ERP29, TRPM5, SOX4, IFNG, GRIPAP1, NFKBIA,
TGFB2, ANXA13, INPP5K, IRS2, GCK, UBE2J1, HRAS, KRT20, TM7SF3, ADCY5, OR51E2, CDH1, ERLEC1, FGG, ACD, DMTN, TRH, DRD3, SLC9B2, RIPOR1, A0A8I3MLP2, DNAJC1, CAMK1, PICK1, UCN3,
RAN, HDAC3, RAPGEF3, GOLPH3L, UBR5, ECT2, MIEF1, NR1H4, ADTRP, PTPN14, NNAT, STX4, VPS28, BCAP31, PDCD10, CD200, CD36, SCFD1, TRIM28, TCAF2, CNST, GSK3B, TLR2, NLGN2, DMAP1,
CSK, MFF, FGB, CHP2, LYPLAL1

GO term: regulation of establishment of protein localization
Any process that modulates the frequency, rate or extent of the directed movement of a protein to a specific location.
Identifier: GO:0070201
Synonyms: regulation of establishment of protein localisation
Parent terms: is a regulation of protein localization
Regulates: regulates establishment of protein localization
Child terms with annotated genes: regulation of protein transport (185); regulation of establishment of protein localization to chromosome (4); regulation of protein targeting (14); negative regulation of establishment of protein localization (48); positive regulation of establishment of protein localization (120)
